Gene set: Zlotogora syndrome
Species: Homo sapiens
Database: Enrichr library Rare Diseases GeneRIF ARCHS4 Predictions
Set type: genes associated with a disease
Resource: https://www.ncbi.nlm.nih.gov/gene/about-generif

Genes (200):
KIAA1217, ZNF750, MKRN6P, ELOVL3, IQANK1, EPPK1, NLRP9, CCDC27, CCNB3, GJB6, TUBB8P7, TUBB8, OCLN, TUBB8B, TP63, PRSS22, PGCKA1, SBSN, FOXA1, TMEM41A, KRT1, SLC52A3, PABPN1L, GRB7, MYO6,
CAPNS2, NLRP5, MUC15, CCDC6, ABCA12, EPN3, KRTAP4-7, SULT2B1, PSORS1C2, VN1R48P, RAB25, DUOX1, ERBB3, ANXA8L1, NHSL3, DCD, FHIP1A, EVPL, DMKN, SEC14L6, ACTL8, KRT77, PROM2, DSG4, NECTIN4,
CRYBG2, BICDL2, GDF9, CDH1, GRHL3, LYPD6B, ZP2, PCP4L1, PER2, ELF3, KRT35, GRAMD2A, PERP, PHF2P2, TIAM1, JUP, KRTAP9-3, AP1M2, ALOXE3, KRT15, BPIFC, C11orf40, SERPINA12, CLDN4, NIPAL1,
PPL, MAB21L4, ARHGDIG, PSAPL1, PKP1, GGT6, BNIPL, AWAT2, SH2D4A, PKP3, KRT71, MYO5C, VN1R51P, ESRP2, BARX2, ASPRV1, DSC2, SPINT1, DCDC2, CDSN, POF1B, EFNA1, KLC3, ZBTB7C, PTPN3,
GRHL1, NLRP13, KRT33A, NLRP11, NLRP4, KRT25, LYPD3, EHF, DSP, RP11-195B21.3, ACCSL, CASZ1, PLA2G4F, CAMSAP3, IRF6, ARHGAP8, PARD6B, KRT83, CREB3L4, EZR, CWH43, TINCR, TPRXL, TACSTD2, PM20D1,
LY6G6C, CD9, KRT33B, PLPP2, SACK1C, CST6, CYB561, TUBB7P, KRTAP1-1, FOXN1, ALDH3B2, PPP1R13L, KPNA7, AADACL3, LAD1, SDR16C5, VSIG8, UNC13C, C6orf132, HR, ESRP1, KRT27, MYO5B, SACK1B, CFAP221,
A2ML1, KRT85, LGALS7, GAN, ZAR1L, LGALS7B, TRIM29, SCEL, CDC42BPG, TDRD1, LORICRIN, TMEM184A, CKMT1A, FLG2, EMP2, CDS1, CALML5, SPRR4, KRT19, DSC3, ZNF840P, NCCRP1, EPS8L1, TCHH, H1-8,
TUBBP5, GSDMA, TMPRSS13, PRR9, MANSC1, ADGRF4, KRT79, HID1, KPLCE, DUOXA1, GNA14, KRTAP16-1, KRTDAP, DGAT2L6, DSG1, MAP3K9, PATJ, KRT31, TFAP2C, TECTA, TUFT1, CERS3, SACK1F, TRPS1, TRPV6
